chrX 158584542 158589705
Rattus norvegicus, miEAA, miRBase Cluster precursor

microRNAs (5):
- rno-mir-351-2
- rno-mir-542-3
- rno-mir-503-2
- rno-mir-450b-2
- rno-mir-322-2
